TCF7L1 (transcription factor 7 like 1)
Homo sapiens, RegNetwork

Targets (20):
RUVBL1, BIRC5, EP300, SMAD4, SOX17, CCND2, MITF, CREBBP, CCND3, CTBP2, JUP, NLK, JUN, CCND1, FOSL1, CTNNB1, PPARD, MYC, MMP7, CTBP1
